# PMC6343684-kcbt-20-01-1504720-s001.docx-0-CDK4 CDK4

Organism: Homo sapiens
Source: Enrichr library Rummagene kinases
Set type: gene sets mined from supplementary tables of open-access papers
Resource: https://rummagene.com/

Genes (48):
- CDKN2B (cyclin dependent kinase inhibitor 2B)
- DAXX (death domain associated protein)
- CEBPA (CCAAT enhancer binding protein alpha)
- CSF1R (colony stimulating factor 1 receptor)
- EGR1 (early growth response 1)
- CRKL (CRK like proto-oncogene, adaptor protein)
- CDKN1B (cyclin dependent kinase inhibitor 1B)
- EED (embryonic ectoderm development)
- CHD4 (chromodomain helicase DNA binding protein 4)
- CTLA4 (cytotoxic T-lymphocyte associated protein 4)
- EP300 (EP300 lysine acetyltransferase)
- DHFR2 (dihydrofolate reductase 2)
- DIS3L2 (DIS3 like 3'-5' exoribonuclease 2)
- EBF1 (EBF transcription factor 1)
- DUSP2 (dual specificity phosphatase 2)
- CDKN2C (cyclin dependent kinase inhibitor 2C)
- DICER1 (dicer 1, ribonuclease III)
- CXCR4 (C-X-C motif chemokine receptor 4)
- CSF3R (colony stimulating factor 3 receptor)
- DNM2 (dynamin 2)
- CHEK2 (checkpoint kinase 2)
- CHEK1 (checkpoint kinase 1)
- CYLD (CYLD lysine 63 deubiquitinase)
- DLG2 (discs large MAGUK scaffold protein 2)
- CROT (carnitine O-octanoyltransferase)
- EPHA3 (EPH receptor A3)
- ERBB3 (erb-b2 receptor tyrosine kinase 3)
- ECT2L (epithelial cell transforming 2 like)
- CTNNB1 (catenin beta 1)
- CDK6 (cyclin dependent kinase 6)
- DAB2 (DAB adaptor protein 2)
- CYP19A1 (cytochrome P450 family 19 subfamily A member 1)
- CREBBP (CREB binding lysine acetyltransferase)
- CDK8 (cyclin dependent kinase 8)
- CTCF (CCCTC-binding factor)
- DDX1 (DEAD-box helicase 1)
- DDR2 (discoidin domain receptor tyrosine kinase 2)
- CKS1B (CDC28 protein kinase regulatory subunit 1B)
- CUX1 (cut like homeobox 1)
- DOT1L (DOT1 like histone lysine methyltransferase)
- EPCAM (epithelial cell adhesion molecule)
- CEP57 (centrosomal protein 57)
- DPYD (dihydropyrimidine dehydrogenase)
- EGFR (epidermal growth factor receptor)
- DHFR (dihydrofolate reductase)
- CDKN1C (cyclin dependent kinase inhibitor 1C)
- CDKN2A (cyclin dependent kinase inhibitor 2A)
- DOCK1 (dedicator of cytokinesis 1)

Study: PMC6343684
